# WD40-repeat-containing domain

Organism: Homo sapiens
Source: Harmonizome dataset InterPro Predicted Protein Domain Annotations
Set type: protein domain
Association: protein-protein domain associations by sequence similarity to domain signatures
Measurement: association by computational motif search

Genes (296):
IFT140 WDR81 EML4 PWP1 CORO6 UTP4 NOL11 DCAF6 KIF21B WDR33 PRPF19 WDR3 PAAF1 DCAF13 TLE3 BRWD1 ATG16L1 WDR7 EML5 ARHGEF10 WDR20 RIC1 PALB2 SON WRAP53
LRBA ARPC1B WDR74 WSB1 COPA CSTF1 DCAF4L2 IFT80 MLST8 FBXW9 MAPK8IP3 NLE1 DCAF8L1 APAF1 SCAP WDR27 HERC1 FBXW8 NSMAF WDR44 ATG16L2 CORO1C DDB2 DMWD WDR24
LLGL1 CIAO1 STXBP5L CFAP44 RPTOR WDR41 GNB3 ARHGEF10L TAF5L NBEAL2 ARHGEF17 EDC4 WDFY1 WDR4 TBL1X PPP2R2A STRN EIPR1 CFAP43 TENM3 BTRC DNAI3 WDR18 LRRK1 PPP2R2C
WDR82 BBS7 DAW1 POC1A KIF21A WDR75 TBL3 SF3B3 PPP2R2B DDB1 DYNC2I1 WDFY2 PHIP TAF5 CPLANE1 WIPI1 PAN2 IFT172 EML3 WDHD1 ZNF106 WDR93 TECPR2 NBEAL1 FBXW5
DMXL2 COP1 SHKBP1 WDR17 TRAF7 SEC31A EED GTF3C2 TEP1 PRPF4 EIF2A GNB2 WDR90 PPP2R2D SKIC8 WDR5 NBEA SMU1 DCAF7 WDR53 KATNB1 WDR5B DCAF1 ANAPC4 WDR73
WDR54 WDR38 POC1B DCAF8L2 WDSUB1 WDR70 PAK1IP1 WDR86 NUP37 TBL1XR1 EIF3I CDC20B WDR62 SEH1L CDC40 FZR1 EML2 WDR35 TBL2 TLE1 DYNC1I1 CDC20 AMBRA1 WDR45 TLE6
FBXW11 CFAP52 TULP4 DCAF4L1 RBBP5 CORO1A CORO2A WDR83 AHI1 WSB2 DCAF12 GRWD1 DCAF11 COPB2 THOC3 WDR76 VPS11 CORO2B PREB WDR25 KNTC1 PPWD1 FBXW10B TLE4 STXBP5
WDR6 BRWD3 STRN3 DCAF12L1 THOC6 AAMP GNB4 FBXW7 WDR26 WDR55 KCTD3 WDR77 VPS41 PLAA WDR12 RBBP7 LRWD1 WDR87 WDR48 WDTC1 CORO7 TBL1Y DPH7 FBXW10 PAFAH1B1
STRN4 DCAF8 FBXW4 DNAI1 WDR37 DENND3 ELP2 GNB1 TAF1C MED16 DCAF4 WDR59 CFAP251 STRAP WDR88 DCAF10 SEC31B VPS8 BBS2 AAAS GEMIN5 GTF3C4 MAPKBP1 LYST ERCC8
FBXW2 ITFG2 WDR36 BCAS3 UTP18 WDR46 UTP15 NEDD1 DMXL1 EML1 MIOS SPAG9 WDR64 DYNC1I2 ARPC1A RACK1 IFT122 CHAF1B WDR43 CFAP57 LOC102724159 NWD1 SNRNP40 NOL10 GNB1L
RAE1 WDR19 WDR49 WDFY3 RBBP4 UBR4 DCAF5 HPS5 DNAI2 RRP9 WDFY4 WDR1 WDR31 WDR45B BUB3 WDR11 SEC13 RFWD3 DYNC2I2 RMC1 PEX7 NUP43 HIRA WDR91 LLGL2
TBC1D31 WDR13 BOP1 SPAG16 PIK3R4 WDR47 LRRK2 WDPCP EML6 CORO1B GNB5 WDR89 TLE2 DCAF12L2 DTL PLRG1 DNAAF10 WIPI2 NWD2 DNAI4 WDR72

Link: https://www.ebi.ac.uk/interpro/entry/IPR017986
